GO Biological Process Annotations 2023
Organism: Homo sapiens
Source: Harmonizome
curated annotations of genes with biological processes

ACVR1, WNT3A, WNT8A, WT1 (cardiac muscle cell fate commitment; The commitment of cells to specific cardiac muscle cell fates and their capacity to differentiate into cardiac muscle cells. Cardiac muscle cells are striated muscle cells that are responsible for heart contraction. (Gene Ontology, GO_0060923))
NMT1, PPM1A, PPM1B (N-terminal protein lipidation; The covalent attachment of a lipid group to the amino terminus of a protein. (Gene Ontology, GO_0006498))
CRH (negative regulation of glucagon secretion; Any process that stops, prevents, or reduces the frequency, rate or extent of the regulated release of glucagon. (Gene Ontology, GO_0070093))
PDCD4, RB1, TSKU (negative regulation of myofibroblast differentiation)
BCL11B (lymphoid lineage cell migration)
CTSL, TOX (alpha-beta T cell lineage commitment; The process in which a pro-T cell becomes committed to becoming an alpha-beta T cell. (Gene Ontology, GO_0002363))
SLC12A6 (hypotonic salinity response; Any process that results in a change in state or activity of a cell or an organism (in terms of movement, secretion, enzyme production, gene expression, etc.) as a result of detection of, or exposure to, a decrease in the concentration of salt (particularly but not exclusively sodium and chloride ions) in the environment. (Gene Ontology, GO_0042539))
LCT (cellobiose metabolic process)
CDO1, CSAD, FMO1, FMO3 (taurine biosynthetic process; The chemical reactions and pathways resulting in the formation of taurine (2-aminoethanesulfonic acid), a sulphur-containing amino acid derivative important in the metabolism of fats. (Gene Ontology, GO_0042412))
DCTPP1 (dCTP catabolic process)
ENTPD7 (UTP catabolic process)
ELANE (antibacterial peptide biosynthetic process; The chemical reactions and pathways resulting in the formation of an antibacterial peptide. (Gene Ontology, GO_0002780))
PKD1, PKD2, POU3F3, WNT7B (metanephric loop of Henle development; The process whose specific outcome is the progression of the metanephric loop of Henle over time, from its formation to the mature structure. The metanephric loop of Henle is a metanephric nephron tubule that connects the proximal convoluted tubule to the distal convoluted tubule in the metanephros. (Gene Ontology, GO_0072236))
DGUOK (purine deoxyribonucleotide salvage)
AIRE, CCR2, XCL1 (regulation of thymocyte migration; Any process that modulates the frequency, rate or extent of thymocyte migration. (Gene Ontology, GO_2000410))
AARS2 (mitochondrial alanyl-tRNA aminoacylation; The process of coupling alanine to alanyl-tRNA in a mitochondrion, catalyzed by alanyl-tRNA synthetase. In tRNA aminoacylation, the amino acid is first activated by linkage to AMP and then transferred to either the 2'- or the 3'-hydroxyl group of the 3'-adenosine residue of the tRNA. (Gene Ontology, GO_0070143))
VPS28 (regulation of ubiquitin-dependent endocytosis; Any process that modulates the frequency, rate or extent of ubiquitin-dependent endocytosis. (Gene Ontology, GO_2000395))
CYP27B1, FGF23 (regulation of vitamin D 24-hydroxylase activity; Any process that modulates the rate, frequency or extent of vitamin D 24-hydroxylase activity. Vitamin D 24-hydroxylase activity catalyzes the hydroxylation of C-24 of any form of vitamin D. (Gene Ontology, GO_0010979))
LARS1, LARS2 (leucyl-tRNA aminoacylation; The process of coupling leucine to leucyl-tRNA, catalyzed by leucyl-tRNA synthetase. In tRNA aminoacylation, the amino acid is first activated by linkage to AMP and then transferred to either the 2'- or the 3'-hydroxyl group of the 3'-adenosine residue of the tRNA. (Gene Ontology, GO_0006429))
SORL1 (positive regulation of choline O-acetyltransferase activity; Any process that activates or increases the frequency, rate or extent of choline O-acetyltransferase activity. (Gene Ontology, GO_1902771))
ADA, HPRT1, PGM2, PNP (purine-containing compound salvage; Any process that generates a purine-containing compound, any nucleobase, nucleoside, nucleotide or nucleic acid that contains a purine base, from derivatives of them without de novo synthesis. (Gene Ontology, GO_0043101))
ADAM17 (regulation of mast cell apoptotic process; Any process that modulates the frequency, rate, or extent of mast cell apoptotic process. (Gene Ontology, GO_0033025))
WNT7B (outer medullary collecting duct development; The process whose specific outcome is the progression of the outer medullary collecting duct over time, from its formation to the mature structure. The outer medullary collecting duct is the portion of the collecting duct that lies in the renal outer medulla. (Gene Ontology, GO_0072060))
PITX2 (somatotropin secreting cell differentiation; The process in which a relatively unspecialized cell acquires specialized structural and/or functional features of a somatotropin secreting cell. A somatotropin secreting cell is an acidophilic cell of the anterior pituitary that produces growth hormone, somatotropin. (Gene Ontology, GO_0060126))
IRAK3 (regulation of macrophage tolerance induction; Any process that modulates the frequency, rate, or extent of B cell tolerance induction. (Gene Ontology, GO_0010932))
CEACAM1, FBXW7 (negative regulation of hepatocyte proliferation; Any process that stops, prevents or reduces the frequency, rate or extent of hepatocyte proliferation. (Gene Ontology, GO_2000346))
PICALM (membrane bending)
AKR1C1, AKR1C2, AKR1C3, AKR1C4 (cellular response to jasmonic acid stimulus; Any process that results in a change in state or activity of a cell (in terms of movement, secretion, enzyme production, gene expression, etc.) as a result of a jasmonic acid stimulus. (Gene Ontology, GO_0071395))
EDEM1, EDEM2, EDEM3, MAN1A1, MAN1B1 (ubiquitin-dependent glycoprotein ERAD pathway)
DOLK (dolichyl monophosphate biosynthetic process; The chemical reactions and pathways resulting in the formation of dolichyl diphosphate, a phosphorylated dolichol derivative. (Gene Ontology, GO_0043048))
